Organism: Xenopus laevis
Source: Gene Ontology annotations
Aspect: biological process
Evidence codes: IDA direct assay; IEA electronic annotation

Genes annotated directly (3):
- ncbp2.L (nuclear cap binding protein subunit 2 L homeolog): acts upstream of or within, IDA PMID:7651522
- phax.L (phosphorylated adaptor for RNA export L homeolog): acts upstream of or within, IEA
- phax.S (phosphorylated adaptor for RNA export S homeolog): acts upstream of or within, IEA

GO term: snRNA export from nucleus
The directed movement of snRNA from the nucleus to the cytoplasm.
Identifier: GO:0006408
Synonyms: snRNA export from cell nucleus; snRNA export out of nucleus; snRNA transport from nucleus to cytoplasm; snRNA-nucleus export
Parent terms: is a RNA export from nucleus; is a snRNA transport
